# CSPP1

Organism: Homo sapiens
Source: Enrichr library BioPlex 2017
Set type: proteins that physically interact with the named protein or belong to its complex
Resource: http://bioplex.hms.harvard.edu/

Genes (15):
- SPC25 (SPC25 component of NDC80 kinetochore complex)
- CPNE8 (copine 8)
- ATP23 (ATP23 metallopeptidase and ATP synthase assembly factor homolog)
- ACTR10 (actin related protein 10)
- HOMER1 (homer scaffold protein 1)
- GAN (gigaxonin)
- KLHL26 (kelch like family member 26)
- DCTN2 (dynactin subunit 2)
- ACTR1B (actin related protein 1B)
- NME7 (NME/NM23 family member 7)
- DCTN3 (dynactin subunit 3)
- PCM1 (pericentriolar material 1)
- DCTN5 (dynactin subunit 5)
- DCTN4 (dynactin subunit 4)
- DCTN6 (dynactin subunit 6)
